Phenotype: Increased total T cell count
Species: Homo sapiens
Database: Human Phenotype Ontology gene annotations
Description: Abnormal increase in the absolute number of T cells, commonly characterized as CD3+ lymphocytes, per microliter of blood, compared to a reference range for a given sex and age-group. These may include both TCR alpha/beta and gamma/delta T cells.
Identifier: HP:0100828
Synonyms: CD3+ T-cell lymphocytosis; Increase in T cell count; Increased absolute T cell count; T cell lymphocytosis
Parent terms: is a Increased total T cell number

Genes with this phenotype in their diseases (6):
- BTNL2 (butyrophilin like 2): Sarcoidosis (ORPHA:797, frequent)
- HLA-DRB1 (major histocompatibility complex, class II, DR beta 1): Sarcoidosis (ORPHA:797, frequent)
- IKBKG (inhibitor of nuclear factor kappa B kinase regulatory subunit gamma): Hypohidrotic ectodermal dysplasia with immunodeficiency (ORPHA:98813, frequent)
- LYN (LYN proto-oncogene, Src family tyrosine kinase): autoinflammatory disease, systemic, with vasculitis (OMIM:620376, 1/1)
- MAP3K14 (mitogen-activated protein kinase kinase kinase 14): immunodeficiency 112 (OMIM:620449, 1/3)
- NFKBIA (NFKB inhibitor alpha): Hypohidrotic ectodermal dysplasia with immunodeficiency (ORPHA:98813, frequent)
